# Liothyronine

Organism: Homo sapiens
Source: Harmonizome dataset DrugBank Drug Targets
Set type: drug
Association: protein-drug associations by manual literature curation
Measurement: association by literature curation

Genes (16):
ABCB1, ALB, SERPINA7, SLC10A1, SLC16A10, SLC22A8, SLC7A5, SLCO1A2, SLCO1B1, SLCO1B3, SLCO1C1, SLCO4A1, SLCO4C1, THRA, THRB, TTR

Link: http://www.drugbank.ca/drugs/DB00279
